# embryonic digestive tract morphogenesis

Organism: Gallus gallus
Source: Gene Ontology annotations
Aspect: biological process
Evidence codes: IEA electronic annotation; IMP mutant phenotype; ISS sequence or structural similarity

The process in which the anatomical structures of the digestive tract are generated and organized during embryonic development. The digestive tract is the anatomical structure through which food passes and is processed.

Genes annotated directly (5):
- TCF21 (transcription factor 21): involved in, ISS
- RBPMS2 (RNA binding protein, mRNA processing factor 2): involved in, IMP PMID:22683258
- ID2 (inhibitor of DNA binding 2, HLH protein): involved in, IEA
- SOX11 (SRY-box 11): involved in, IEA
- A0A8V0XN14: involved in, IEA

Identifier: GO:0048557
Parent terms: is a embryonic organ morphogenesis; part of digestive tract morphogenesis; part of embryonic digestive tract development
Child terms with annotated genes: embryonic ectodermal digestive tract morphogenesis (1)
